# synaptic vesicle maturation (GO:0016188)

Organism: Homo sapiens
Source: miEAA, GO Annotations indirect mature

microRNAs (220):
hsa-let-7b-5p, hsa-miR-1-3p, hsa-miR-101-3p, hsa-miR-106a-5p, hsa-miR-106b-5p, hsa-miR-10a-5p, hsa-miR-1184, hsa-miR-1200, hsa-miR-1205, hsa-miR-122-5p, hsa-miR-1224-3p, hsa-miR-1225-3p, hsa-miR-124-3p, hsa-miR-1260a, hsa-miR-1260b, hsa-miR-1267, hsa-miR-1277-5p, hsa-miR-128-3p, hsa-miR-1285-5p, hsa-miR-129-5p, hsa-miR-1343-5p, hsa-miR-136-5p, hsa-miR-137-3p, hsa-miR-143-5p, hsa-miR-147a,
hsa-miR-148b-3p, hsa-miR-1537-3p, hsa-miR-155-5p, hsa-miR-15b-5p, hsa-miR-17-3p, hsa-miR-17-5p, hsa-miR-181a-5p, hsa-miR-181b-5p, hsa-miR-181c-5p, hsa-miR-181d-5p, hsa-miR-1908-5p, hsa-miR-190a-3p, hsa-miR-1976, hsa-miR-202-5p, hsa-miR-204-5p, hsa-miR-205-5p, hsa-miR-208a-5p, hsa-miR-208b-5p, hsa-miR-20a-5p, hsa-miR-20b-5p, hsa-miR-211-5p, hsa-miR-212-5p, hsa-miR-221-3p, hsa-miR-223-5p, hsa-miR-24-3p,
hsa-miR-25-3p, hsa-miR-26b-5p, hsa-miR-296-5p, hsa-miR-297, hsa-miR-30a-5p, hsa-miR-30b-5p, hsa-miR-30c-5p, hsa-miR-30d-5p, hsa-miR-30e-5p, hsa-miR-3120-3p, hsa-miR-3120-5p, hsa-miR-3121-3p, hsa-miR-3122, hsa-miR-3135b, hsa-miR-3141, hsa-miR-3145-3p, hsa-miR-3150a-3p, hsa-miR-3158-5p, hsa-miR-3160-5p, hsa-miR-3163, hsa-miR-3175, hsa-miR-3177-5p, hsa-miR-3185, hsa-miR-32-3p, hsa-miR-331-3p,
hsa-miR-335-5p, hsa-miR-337-3p, hsa-miR-342-3p, hsa-miR-3606-5p, hsa-miR-3613-3p, hsa-miR-3646, hsa-miR-3650, hsa-miR-3652, hsa-miR-3662, hsa-miR-367-5p, hsa-miR-3672, hsa-miR-3679-3p, hsa-miR-369-3p, hsa-miR-374a-5p, hsa-miR-374b-5p, hsa-miR-374c-5p, hsa-miR-375-3p, hsa-miR-378a-3p, hsa-miR-383-3p, hsa-miR-3913-5p, hsa-miR-3943, hsa-miR-3974, hsa-miR-409-3p, hsa-miR-410-3p, hsa-miR-4262,
hsa-miR-4279, hsa-miR-4284, hsa-miR-4292, hsa-miR-432-5p, hsa-miR-4324, hsa-miR-4423-5p, hsa-miR-4430, hsa-miR-4433a-5p, hsa-miR-4455, hsa-miR-449b-3p, hsa-miR-450a-1-3p, hsa-miR-452-3p, hsa-miR-4524a-3p, hsa-miR-4539, hsa-miR-4639-3p, hsa-miR-4652-3p, hsa-miR-4659a-3p, hsa-miR-4659b-3p, hsa-miR-4666a-5p, hsa-miR-4667-5p, hsa-miR-4668-5p, hsa-miR-4670-3p, hsa-miR-4691-5p, hsa-miR-4700-5p, hsa-miR-4711-3p,
hsa-miR-4717-3p, hsa-miR-4722-3p, hsa-miR-4747-5p, hsa-miR-4755-5p, hsa-miR-4760-3p, hsa-miR-4775, hsa-miR-4780, hsa-miR-4797-5p, hsa-miR-486-5p, hsa-miR-493-5p, hsa-miR-5006-3p, hsa-miR-5007-3p, hsa-miR-500a-5p, hsa-miR-5011-5p, hsa-miR-504-3p, hsa-miR-505-5p, hsa-miR-5089-5p, hsa-miR-5090, hsa-miR-510-3p, hsa-miR-511-3p, hsa-miR-5196-3p, hsa-miR-5196-5p, hsa-miR-519a-3p, hsa-miR-519b-3p, hsa-miR-519c-3p,
hsa-miR-519d-3p, hsa-miR-524-3p, hsa-miR-525-3p, hsa-miR-526b-3p, hsa-miR-541-5p, hsa-miR-544a, hsa-miR-544b, hsa-miR-545-3p, hsa-miR-567, hsa-miR-5692b, hsa-miR-5692c, hsa-miR-574-5p, hsa-miR-582-5p, hsa-miR-6083, hsa-miR-6134, hsa-miR-615-3p, hsa-miR-619-5p, hsa-miR-623, hsa-miR-633, hsa-miR-642b-5p, hsa-miR-6501-5p, hsa-miR-6504-3p, hsa-miR-6506-5p, hsa-miR-6513-5p, hsa-miR-655-3p,
hsa-miR-660-3p, hsa-miR-663a, hsa-miR-6724-5p, hsa-miR-6727-3p, hsa-miR-6747-3p, hsa-miR-6747-5p, hsa-miR-6752-5p, hsa-miR-6763-5p, hsa-miR-6773-5p, hsa-miR-6775-5p, hsa-miR-6780b-3p, hsa-miR-6787-5p, hsa-miR-6791-3p, hsa-miR-6791-5p, hsa-miR-6792-3p, hsa-miR-6794-3p, hsa-miR-6799-5p, hsa-miR-6818-5p, hsa-miR-6825-5p, hsa-miR-6826-3p, hsa-miR-6829-3p, hsa-miR-6842-5p, hsa-miR-6852-5p, hsa-miR-6864-3p, hsa-miR-6867-5p,
hsa-miR-6869-5p, hsa-miR-6875-3p, hsa-miR-6888-3p, hsa-miR-7110-5p, hsa-miR-7153-3p, hsa-miR-7160-5p, hsa-miR-7162-3p, hsa-miR-744-3p, hsa-miR-744-5p, hsa-miR-7854-3p, hsa-miR-7977, hsa-miR-8055, hsa-miR-8089, hsa-miR-887-5p, hsa-miR-889-3p, hsa-miR-92a-3p, hsa-miR-93-5p, hsa-miR-939-5p, hsa-miR-943, hsa-miR-98-5p
